microRNA set: PABPC1L2B
Species: Homo sapiens
Database: miEAA, NPInter mature

microRNAs (38):
hsa-miR-101-3p, hsa-miR-1284, hsa-miR-130a-3p, hsa-miR-132-3p, hsa-miR-138-2-3p, hsa-miR-144-3p, hsa-miR-147a, hsa-miR-16-1-3p, hsa-miR-1909-3p, hsa-miR-205-3p, hsa-miR-212-3p, hsa-miR-23a-3p, hsa-miR-23b-3p, hsa-miR-26a-2-3p, hsa-miR-300, hsa-miR-3074-3p, hsa-miR-31-3p, hsa-miR-3127-5p, hsa-miR-3182, hsa-miR-330-3p, hsa-miR-338-3p, hsa-miR-340-3p, hsa-miR-369-3p, hsa-miR-374a-3p, hsa-miR-374b-3p,
hsa-miR-381-3p, hsa-miR-4261, hsa-miR-4275, hsa-miR-4327, hsa-miR-486-3p, hsa-miR-488-3p, hsa-miR-494-3p, hsa-miR-624-3p, hsa-miR-654-3p, hsa-miR-665, hsa-miR-889-3p, hsa-miR-892a, hsa-miR-922
